Organism: Homo sapiens
Source: DIANA-TarBase v9

Targets supported by HITS-CLIP (29):
TXN, MED17, TMPO, OST4, HEG1, RCN2, ENSG00000284057, TARDBP, CTNNB1, CCDC47, EGR1, TMX3, GGNBP2, USP9X, DYNC1LI2, MAGI1, AP4E1, ERO1A, CTDSPL2, MED13L, SLC5A3, TNKS2, KPNB1, CYRIB, MATR3,
HUWE1, RNF128, ILF2, BIRC6

microRNA: hsa-miR-12135
